Cell type: Oligodendrocyte, Corpus callosum
Species: Mus musculus
Database: CellMarker 2.0
Cell Ontology: CL:0000128
Papers: Activated microglia drive demyelination via CSF1R signaling. Glia 2021 (PMID 33620118)
Tissue: Corpus callosum
Condition: normal

Marker genes (1):
- Apc (APC, WNT signaling pathway regulator): reported as CC1; experiment (PMID 33620118)
